# L-glutamine metabolic process

Organism: Mus musculus
Source: Gene Ontology annotations
Aspect: biological process
Evidence codes: IBA biological aspect of ancestor; IEA electronic annotation; IGI genetic interaction; IMP mutant phenotype; ISO sequence orthology; ISS sequence or structural similarity; TAS traceable author statement

The chemical reactions and pathways involving glutamine, 2-amino-4-carbamoylbutanoic acid.

Genes annotated directly (15):
- Bloc1s6 (biogenesis of lysosomal organelles complex-1, subunit 6, pallidin): acts upstream of or within, IMP PMID:28701731 | involved in, IMP PMID:28701731
- Cad (carbamoyl-phosphate synthetase 2, aspartate transcarbamylase, and dihydroorotase): involved in, IEA; IBA; ISO
- Cps1 (carbamoyl-phosphate synthetase 1): involved in, IEA; IBA
- Fabp1 (fatty acid binding protein 1, liver): acts upstream of or within, IGI with Mttp PMID:38417694
- Gfpt2 (glutamine fructose-6-phosphate transaminase 2): acts upstream of or within, TAS PMID:9060444
- Gls (glutaminase): involved in, IEA
- Gls2 (glutaminase 2 (liver, mitochondrial)): involved in, IEA
- Glud1 (glutamate dehydrogenase 1): involved in, IMP PMID:23663782
- Mecp2 (methyl CpG binding protein 2): acts upstream of or within, IMP PMID:17237885
- Mttp (microsomal triglyceride transfer protein): acts upstream of or within, IGI with Fabp1 PMID:38417694
- Nit2 (nitrilase family, member 2): involved in, ISO
- Pfas (phosphoribosylformylglycinamidine synthase (FGAR amidotransferase)): involved in, ISO; IEA
- Phgdh (3-phosphoglycerate dehydrogenase): acts upstream of or within, IMP (occurs in spinal cord) PMID:19114063
- Sirt4 (sirtuin 4): involved in, IMP PMID:23562301; IMP PMID:23663782
- Ucp2 (uncoupling protein 2 (mitochondrial, proton carrier)): involved in, ISS; IEA; ISO

Further genes annotated to more specific terms (9):
Aldh18a1 Pycr3 Glul Ppat Got2 Asl Oat Pycr2 Pycr1

Identifier: GO:0006541
Synonyms: glutamine metabolism
Parent terms: is a proteinogenic amino acid metabolic process
Child terms with annotated genes: L-glutamine catabolic process (10); ammonia assimilation cycle (2); L-glutamine biosynthetic process (1)
